microRNA set: CBM complex (GO:0032449)
Species: Mus musculus
Database: miEAA, GO Annotations indirect mature

microRNAs (1):
- mmu-miR-511-3p
